Transcription factor: GTF3A (general transcription factor IIIA)
Species: Homo sapiens
Database: ChEA3 tissue library, liver
Content: genes co-expressed with the factor in samples of this tissue

Co-expressed genes (300):
TMEM230, METTL23, HINT1, MRPS7, NUDT16L1, TXN2, MRPL13, SS18L2, APRT, MRPS18B, MRPL48, SURF1, SMIM20, JAGN1, NDUFS3, MRPS28, SEC11C, MRPL40, SDHAF3, PYURF, TADA1, MRPS14, PRDX3, TMEM177, MRPL22,
HIGD2A, ANAPC11, MRPL16, COQ5, PSMG2, CHCHD2, EEF1AKMT1, POLE4, PRADC1, SAP18, HDDC3, METTL5, MRPL57, IDH3B, COMMD3, TIMM17A, TIMM23, COA3, ATP5PO, PSMB1, HMOX2, ALG5, MKKS, TSFM, RPL26L1,
ATP5MC3, GLRX2, DMAC1, SIGMAR1, ALG1, DPY30, SDHAF1, VPS29, SNAPIN, MRPL15, MDH2, RDH14, KRT10, TOMM22, TMBIM4, COX5A, TOMM6, GAPDHP62, COQ2, SLC25A4, PRELID1, NHP2, TMEM208, MRPL43, ANAPC16,
COPRS, CTD-2021K4.1, CINP, PIGM, RP11-889L3.4, MRPL34, ATP6V0B, C1QBP, APOO, CISD3, MRPS11, LSM5, TMEM14B, PSMA1, FAHD1, PSMA2, UBE2V2, PLGRKT, EXOSC8, PDSS1, NDUFAB1, MCTS1, ZCRB1, TECR, TIMM21,
TPRKB, ATP5MJ, NXT1, TMEM14A, TRMT112, EMC7, POP7, MIEN1, PDCD2, MRPS35, POMP, AC004057.1, SLC25A11, SNRPE, PPA2, TMEM126A, POLR2J, PRELID1P1, AL353898.1, TXNL1, NDUFS2, MLX, RFC2, BLOC1S1, MRPL14,
ZNF511-PRAP1, ATP5F1D, SLC35B1, COPS5, AK6, COA5, OXSM, RP11-49K24.6, MMAB, LSM10, GGH, RHEBP2, NPM1P6, FTLP3, CISD2, MRPS26, MDH1, MRPL11, ELAC1, NDUFA10, ATP5PB, AIMP2, BP-2171C21.4, ATP5MC1, NDUFA8,
COQ3, SPR, WDR83OS, MTRES1, POP4, ZFAND2B, COMMD8, CIAO2A, ERG28, FTLP5, JTB, BACC1, SNRPC, C17orf58, MRPL58, NDUFC1, BANF1, CST3, MRPL27, EMC4, MRPL20, ALKBH4, NDUFA9, CDRT15P10, HSCB,
POP5, CNPY2, RNF5, RPP25L, SFXN4, SSU72, SNRNP25, PSMG3, SF3B6, COA8, MRPS21, IMP3, BORCS7, TMEM117, UXT, PSENEN, COX5B, POLR3K, TSEN15, ANKRD13C-DT, MRPS33, CIAO2B, HINT2, LSM2, GTF2H5,
NUDCD2, TIMMDC1, ARPIN-AP3S2, PTRHD1, NDUFA2, FANCF, BUD23, PIGH, MRPS17, AC016142.1, AC104981.1, AL133335.1, NUDT5, PPCS, SPCS2P4, SRP9, SMDT1, ALG8, MRPL10, OXLD1, SDR39U1, ITPA, MRPL54, NDUFB6, SMIM7,
NOP16, TAF9, EMC6, NDUFB8, TMEM223, LSM3, TECRP1, VTA1, MCAT, MRPL50, LAMTOR4, SMIM12, DPM1, TTC1, NSMCE4A, PDF, UQCRFS1, RP5-859M6.1, SRP19, MICOS10, NDUFS4, MRPL44, FXN, RP11-234B24.6, PSMA7,
DNAJC19, SUMO1, GEMIN7, ATP5MF, ALG3, TMEM186, TSNAX, RNF181, NDUFB5, ARV1, MRPL21, YIPF1, CHCHD4, SNRPG, TXNL4A, NCBP2AS2, DRG1, PSMA4, ISCA2, SMIM11, ELOF1, RTN4IP1, NDUFA7, TOMM5, MSL3B,
PSMB3, LMAN2, SMUG1, UBA52P6, HACL1, DHRS7B, IMP4, RPS6P25, RPA3, ATRAID, BANF1P3, CACYBPP2, TMEM179B, NDUFB2, PSMB6, PSME2P2, UQCR11, PDZD11, COX4I1, CKLF, USE1, DTYMK, NDUFA12, BOLA1, RP11-64K7.1
